Set: midbrain
Species: Danio rerio
Database: FishEnrichr library Anatomy GeneRIF
Set type: genes linked to the term through PubMed papers that mention both

Genes (19):
- adcyap1a (adenylate cyclase activating polypeptide 1a)
- adcyap1b (adenylate cyclase activating polypeptide 1b)
- atg5 (ATG5 autophagy related 5 homolog (S. cerevisiae))
- calb2b (calbindin 2b)
- cdh6 (cadherin 6)
- fbl (fibrillarin rRNA 2'-O-methyltransferase)
- galr2b (galanin receptor 2b)
- gjd2b (gap junction protein delta 2b)
- gpr151 (G protein-coupled receptor 151)
- kcnk10a (potassium two pore domain channel subfamily K member 10a)
- kiss1 (KiSS-1 metastasis suppressor)
- klf6a (KLF transcription factor 6a)
- klf7a (KLF transcription factor 7a)
- ndnl2 (necdin-like 2)
- pcdh17 (protocadherin 17)
- pcdh19 (protocadherin 19)
- prune2 (prune homolog 2 with BCH domain)
- rnf152 (ring finger protein 152)
- tph2 (tryptophan hydroxylase 2 (tryptophan 5-monooxygenase))
